Syndactyly
Homo sapiens, Enrichr library GeDiPNet 2023

Set type: genes associated with a disease
Resource: http://gedipnet.bicnirrh.res.in/

Genes (94):
ABL1, ANKRD11, APC, ASXL1, B3GLCT, BBS1, BBS4, BBS5, BCOR, BLM, CACNA1C, CACNA1G, CCDC22, CCDC28B, CDH3, CHD7, CHRNG, CHSY1, CIBAR1, CILK1, CPLANE1, CREBBP, CRIPT, DCHS1, DHCR7,
DHODH, DLL4, DSP, DYNC2I1, DYRK1A, EP300, ESCO2, FAM149B1, FAT4, FBN1, FGD1, FGFR1, FIG4, FLNA, FZD4, GJA1, GMNN, H19, HEPHL1, HOXA11, HOXD13, IFT122, IFT43, IFT81, IGF2,
IHH, JAG2, KIAA0753, KIF7, LMBR1, LMNA, LRP4, MAN1B1, MCTP2, MED12, MKKS, MKS1, MMUT, MYCN, NAA10, NECTIN4, NEDD4L, NOTCH1, OFD1, PALB2, PDE6D, PHIP, PIK3CA, PRKD1, PTDSS1,
RIPK4, ROR2, SALL4, SHH, SLC25A24, SMO, TCTN3, TFAP2A, TMEM216, TP63, TULP1, TXNDC15, VAC14, WASHC5, WDR19, WDR35, YY1AP1, ZDHHC24, ZSWIM6
